Phenotype: acid pH resistance: decreased
Species: Candida albicans SC5314
Database: Candida Genome Database phenotype annotations
Description: The level of resistance to acidic pH.

Genes whose perturbation gives this phenotype (9):
- ARG83 (Arg83p): null, homozygous diploid, systematic mutation set, pH 2.0, strongly sensitive PMID:20041210
- CNB1 (calcineurin regulatory subunit B): null, homozygous diploid, classical genetics, pH 2 PMID:17927701
- CRZ1 (DNA-binding transcription factor): null, homozygous diploid, classical genetics, pH 2 PMID:17927701
- CRZ2 (Crz2p): null, homozygous diploid, classical genetics PMID:29998470; null, homozygous diploid, classical genetics, pH 2 PMID:17927701
- CSR1 (Csr1p): null, homozygous diploid, systematic mutation set, pH 2.0, severely sensitive PMID:20041210
- GIS2 (mRNA-binding translational activator): null, homozygous diploid, systematic mutation set, pH 2.0, severely sensitive PMID:20041210
- PDE2 (3',5'-cyclic-nucleotide phosphodiesterase): null, homozygous diploid, classical genetics PMID:17614954
- RGD1 (Rgd1p): null, homozygous diploid, classical genetics, pH 2.8 PMID:20637818
- ZRT2 (low-affinity Zn(2+) transporter): null, homozygous diploid, classical genetics PMID:29727465
